# monooxygenase activity (GO:0004497)

Organism: Mus musculus
Source: miEAA, GO Annotations indirect mature

microRNAs (18):
mmu-miR-122-5p, mmu-miR-15a-5p, mmu-miR-185-5p, mmu-miR-1943-5p, mmu-miR-3082-5p, mmu-miR-3086-5p, mmu-miR-3097-3p, mmu-miR-320-3p, mmu-miR-3473a, mmu-miR-3473d, mmu-miR-362-5p, mmu-miR-425-5p, mmu-miR-509-3p, mmu-miR-509-5p, mmu-miR-674-5p, mmu-miR-717, mmu-miR-741-3p, mmu-miR-882
